Organism: Homo sapiens
Source: Enrichr library BioPlex 2017
Set type: proteins that physically interact with the named protein or belong to its complex
Resource: http://bioplex.hms.harvard.edu/

Genes (13):
- ARL10 (ARF like GTPase 10)
- HECTD3 (HECT domain E3 ubiquitin protein ligase 3)
- KBTBD7 (kelch repeat and BTB domain containing 7)
- LLGL1 (LLGL scribble cell polarity complex component 1)
- LLGL2 (LLGL scribble cell polarity complex component 2)
- PARD3 (par-3 family cell polarity regulator)
- PRKCI (protein kinase C iota)
- PRKCZ (protein kinase C zeta)
- PTPN14 (protein tyrosine phosphatase non-receptor type 14)
- PTPN21 (protein tyrosine phosphatase non-receptor type 21)
- RHOJ (ras homolog family member J)
- WWC1 (WW and C2 domain containing 1)
- ZZEF1 (zinc finger ZZ-type and EF-hand domain containing 1)

Set: PARD6B
